GOBP_HOST_MEDIATED_PERTURBATION_OF_VIRAL_PROCESS
Mus musculus, MSigDB 2026.2.Mm, GO biological process

host-mediated perturbation of viral process

Exact source: GO:0044788

Members (73):
Ptx3, Psmc3, Eef1a1, Sp1, Hmga2, Ythdc2, Tardbp, Paip1, Prkn, Znrd2, Ccl5, Zdhhc8, Ppib, Pik3c3, Ddx56, Ccnt1, Pcx, Ep300, Pik3c2g, Eif2ak4, Fmr1, Pou2f3, Apcs, Smarcb1, Cfl1,
Snw1, Smarca4, Rab5a, Brd4, Hspa8, Zdhhc9, Hdac1, Ccl3, Rrp1b, Vapa, Zdhhc20, Jun, Fasn, Lef1, Smc5, Smc6, Ccnk, Zfyve1, Rock2, Zfp639, Nucks1, Fbxl2, Cav2, Taf11, Chd1,
Rest, Zc3h12a, Igf2r, Eea1, Pi4ka, Ifng, Ltf, Ctdp1, Tmem41b, Tfap4, Csf1r, Phb1, Ccl8, Cdc42, Stom, Ppp1r15a, Cdk9, Rab29, Inpp5k, Hpn, Apoe, Tbc1d20, Vapb
